Organism: Homo sapiens
Source: Enrichr library huMAP
Set type: proteins that physically interact with the named protein or belong to its complex
Resource: http://proteincomplexes.org/

Genes (11):
- ATP6V1D (ATPase H+ transporting V1 subunit D)
- DDX47 (DEAD-box helicase 47)
- RPL11 (ribosomal protein L11)
- RPL21 (ribosomal protein L21)
- RPL27A (ribosomal protein L27a)
- RPL3 (ribosomal protein L3)
- RPL30 (ribosomal protein L30)
- RPS15A (ribosomal protein S15a)
- RPS3 (ribosomal protein S3)
- RPS5 (ribosomal protein S5)
- RPS9 (ribosomal protein S9)

Gene list: SND1
